Breast_Shen04_45genes_UpRegulated
Homo sapiens, GeneSigDB

Supp Table 7a. Meta-signature gene list. The excel file contains a list of Unigene ID  gene symbol  and full name of the up regulated genes in the meta-signature.

Tissue: Breast
Study organism: Human
Platform: multiple platforms
Source paper: PMID 15598354, SuppTable7a1

Genes (38):
- CAD (carbamoyl-phosphate synthetase 2, aspartate transcarbamylase, and dihydroorotase)
- CCNC (cyclin C)
- CCNE1 (cyclin E1)
- CCT4 (chaperonin containing TCP1 subunit 4)
- CCT7 (chaperonin containing TCP1 subunit 7)
- CDKN3 (cyclin dependent kinase inhibitor 3)
- CKS2 (CDC28 protein kinase regulatory subunit 2)
- CSE1L (chromosome segregation 1 like)
- CTSC (cathepsin C)
- DDOST (dolichyl-diphosphooligosaccharide--protein glycosyltransferase non-catalytic subunit)
- DDX11 (DEAD/H-box helicase 11)
- FKBP1A (FKBP prolyl isomerase 1A)
- GABRD (gamma-aminobutyric acid type A receptor subunit delta)
- GGH (gamma-glutamyl hydrolase)
- HMMR (hyaluronan mediated motility receptor)
- ITPR3 (inositol 1,4,5-trisphosphate receptor type 3)
- KYNU (kynureninase)
- MAD2L1 (mitotic arrest deficient 2 like 1)
- MCM4 (minichromosome maintenance complex component 4)
- MYBL2 (MYB proto-oncogene like 2)
- PCMT1 (protein-L-isoaspartate (D-aspartate) O-methyltransferase)
- PFKP (phosphofructokinase, platelet)
- PPP1CB (protein phosphatase 1 catalytic subunit beta)
- PPP1R12A (protein phosphatase 1 regulatory subunit 12A)
- PPP2R5C (protein phosphatase 2 regulatory subunit B'gamma)
- PTDSS1 (phosphatidylserine synthase 1)
- SF3B4 (splicing factor 3b subunit 4)
- SLC25A1 (solute carrier family 25 member 1)
- SLC3A2 (solute carrier family 3 member 2)
- TFDP1 (transcription factor Dp-1)
- TIMP1 (TIMP metallopeptidase inhibitor 1)
- TRAF3 (TNF receptor associated factor 3)
- TROAP (trophinin associated protein)
- TXNRD1 (thioredoxin reductase 1)
- UBE2A (ubiquitin conjugating enzyme E2 A)
- USP13 (ubiquitin specific peptidase 13)
- YWHAZ (tyrosine 3-monooxygenase/tryptophan 5-monooxygenase activation protein zeta)
- YY1 (YY1 transcription factor)
